Organism: Homo sapiens
Source: Enrichr library Cancer Cell Line Encyclopedia
Set type: genes highly expressed in a cancer cell line relative to other lines
Resource: https://portals.broadinstitute.org/ccle/home

Genes (301):
ABCA13, ACAP1, ACOT12, ADAM19, ADAMTSL4, ADGRE2, ADGRG3, ADPRH, ALAS1, ALB, ALK, ALKAL2, ALLC, ALPK1, AMER2, AMPD3, ANKRD22, AOAH, AQP9, ARID4B, ATF3, BATF3, BCL2A1, BCL3, C1orf94,
C20orf141, C9orf72, CACNA2D2, CACNA2D4, CASC15, CCDC125, CCDC71L, CD163, CD274, CD300C, CD93, CDK5RAP2, CDYL2, CFAP57, CFI, CLTC-IT1, CMAHP, CSF1R, CSGALNACT2, CSMD2, CSRNP1, CST7, CYP26B1, CYP27B1, CYTH4,
DEFB123, DICER1-AS1, DMBX1, DMRT1, DOK3, EBF4, ELK4, ELL, ENKUR, ERC2, ERC2-IT1, ERCC6L2, ERI1, EXOC2, F5, FAM161B, FAM20A, FAM50B, FBXL13, FBXL17, FHAD1, FLOT2, FMNL1, FOSL2, FOXP2,
GALM, GALNT2, GAS1, GCNA, GK, GLB1L3, GPLD1, GPR132, GPR65, GPR84, GPR85, GSC, GZMB, HAVCR2, HCG11, HCG4B, HCK, HDAC4, HGC6.3, HLX, HRH4, HTRA3, IDH3B, IFNGR1, IGHV1-2,
IL17B, IL18R1, IL18RAP, IL19, IL1R1, IL1R2, IL1RAP, IL23R, IL26, IL2RA, IL2RB, IL31RA, IL36R, IL4R, IQUB, IRAG1, IRF2, IRF5, JAK3, JAKMIP1, KCNK13, KCNQ3, KDM7A, KIF21B, KIF5A,
KIR2DL3, KIR2DL4, KIR2DS4, KIR3DL1, KIR3DL2, KIRREL2, KLHL12, LEPR, LIMK2, LINC00184, LINC00313, LINC00520, LINC01588, LOC100129104, LOC100130357, LOC100134229, LOC100505500, LOC100505518, LOC100505974, LOC100506059, LOC100506229, LOC100506476, LOC100506546, LOC100506834, LOC100507162,
LOC100507331, LOC100507390, LOC145663, LOC152586, LOC157273, LOC283050, LOC284561, LOC284751, LOC286002, LOC286178, LOC400655, LOC731424, LTB4R, LY86-AS1, MACROD2, MAN1C1, MAPK14, MC1R, MCF2L2, MCTP2, MGC12916, MIER3, MMP20, MMP25, MTMR7,
MYBPC2, MYO18B, MYO1G, MYPN, NAGS, NAMPT, NAPSA, NCAM2, NCR1, NDST2, NEIL1, NKG7, NLRP3, NLRP7, NOD2, NPAS3, ODAPH, OGT, OR3A1, OR5AK4P, OSCAR, OSM, PDE4D, PDE4DIP, PDZD2,
PGS1, PHYKPL, PIGA, PIK3R6, POMC, PRF1, PRKCE, PRKN, PSTPIP1, PTGS2, PWRN1, RAB40A, RAET1E, RASA2, RASAL3, RCAN2, RFPL1S, RGS14, RNF32, RNF32-DT, ROR2, RORA, RORC, RUNX2, RYR2,
S100G, SAMSN1, SBNO2, SCAND3, SDE2, SEC31B, SELPLG, SERPINA1, SERPINB4, SH2D1B, SH2D2A, SHOC1, SIPA1L1, SLC25A37, SLC26A4, SLC51A, SLC5A7, SMYD3, SNTG2, SOCS3, SOD2, SOS2, SP140, SPATA41, STON1,
STRIP2, STX11, SUPT3H, SYN1, SYTL3, TDRD9, TEX29, THPO, THSD7A, TIMD4, TLE3, TLR10, TM6SF1, TMEM132D, TMEM260, TMPRSS11D, TNF, TNFRSF10C, TNFRSF18, TNFRSF25, TNFRSF4, TNFRSF8, TNFSF14, TPK1, TPRG1,
TRAV13-1, TRAV13-2, TRAV30, TRAV8-3, TRIM51, TRPC3, TRPM8, TSLP, TTC39B, UPK1B, USP32, USP36, USP6, VNN3P, WDR26, WNT3, XRRA1, YOD1, YTHDC1, ZBTB43, ZBTB46, ZC3H11A, ZFYVE28, ZKSCAN1, ZNF311,
ZNF391

Gene list: DEL HAEMATOPOIETIC AND LYMPHOID TISSUE
